microRNA set: negative regulation of reactive oxygen species metabolic process (GO:2000378)
Species: Homo sapiens
Database: miEAA, GO Annotations indirect mature

microRNAs (153):
hsa-miR-4760-3p, hsa-miR-6814-5p, hsa-miR-433-3p, hsa-miR-186-5p, hsa-miR-378g, hsa-miR-34a-5p, hsa-miR-7113-3p, hsa-miR-570-3p, hsa-miR-19b-3p, hsa-miR-20b-5p, hsa-miR-4530, hsa-miR-4674, hsa-miR-525-3p, hsa-miR-6890-3p, hsa-miR-6820-5p, hsa-miR-4469, hsa-miR-320a-3p, hsa-miR-6729-5p, hsa-miR-27a-3p, hsa-miR-766-5p, hsa-miR-221-3p, hsa-miR-423-5p, hsa-miR-1226-3p, hsa-miR-6721-5p, hsa-miR-4739,
hsa-miR-3187-3p, hsa-miR-8072, hsa-miR-588, hsa-miR-99b-3p, hsa-miR-193a-5p, hsa-miR-103a-3p, hsa-miR-3162-3p, hsa-miR-7154-5p, hsa-miR-3202, hsa-miR-711, hsa-miR-1237-5p, hsa-miR-6838-5p, hsa-miR-21-5p, hsa-miR-15a-5p, hsa-miR-4697-5p, hsa-miR-296-3p, hsa-miR-498-5p, hsa-miR-302c-5p, hsa-miR-222-3p, hsa-miR-302d-5p, hsa-miR-6743-5p, hsa-miR-509-3-5p, hsa-miR-6735-5p, hsa-miR-6165, hsa-miR-484,
hsa-miR-4726-3p, hsa-miR-885-3p, hsa-miR-5090, hsa-miR-634, hsa-miR-6742-3p, hsa-miR-181a-5p, hsa-miR-497-5p, hsa-miR-1321, hsa-miR-628-5p, hsa-miR-939-3p, hsa-miR-4437, hsa-miR-629-3p, hsa-miR-192-5p, hsa-miR-3960, hsa-miR-6852-5p, hsa-miR-4488, hsa-miR-1297, hsa-miR-4476, hsa-miR-6879-5p, hsa-miR-744-5p, hsa-miR-149-5p, hsa-miR-4756-5p, hsa-miR-6876-5p, hsa-miR-98-5p, hsa-let-7b-5p,
hsa-miR-4763-3p, hsa-miR-7843-5p, hsa-miR-338-5p, hsa-miR-646, hsa-miR-4467, hsa-miR-195-5p, hsa-miR-6783-3p, hsa-miR-2277-5p, hsa-miR-215-5p, hsa-miR-3143, hsa-miR-548v, hsa-miR-193b-5p, hsa-miR-548s, hsa-miR-4418, hsa-miR-7156-3p, hsa-miR-873-5p, hsa-miR-302b-5p, hsa-miR-6872-3p, hsa-miR-6775-5p, hsa-miR-8075, hsa-miR-335-5p, hsa-miR-26b-5p, hsa-miR-187-5p, hsa-miR-10b-5p, hsa-miR-4270,
hsa-miR-26a-5p, hsa-miR-124-3p, hsa-miR-24-3p, hsa-miR-503-5p, hsa-miR-7-5p, hsa-miR-761, hsa-miR-3619-5p, hsa-miR-27b-3p, hsa-miR-483-3p, hsa-miR-1184, hsa-miR-4465, hsa-miR-4287, hsa-miR-6754-5p, hsa-miR-7106-5p, hsa-miR-664b-5p, hsa-miR-4284, hsa-miR-6805-5p, hsa-miR-4524a-5p, hsa-miR-16-5p, hsa-miR-15b-5p, hsa-miR-146a-5p, hsa-miR-4688, hsa-miR-524-3p, hsa-miR-1304-3p, hsa-miR-4524b-5p,
hsa-miR-4685-3p, hsa-miR-4701-5p, hsa-miR-3529-3p, hsa-miR-8060, hsa-miR-10a-3p, hsa-miR-1343-3p, hsa-miR-4435, hsa-miR-424-5p, hsa-miR-4649-5p, hsa-miR-151a-3p, hsa-miR-1303, hsa-miR-1207-5p, hsa-miR-125a-3p, hsa-miR-509-5p, hsa-miR-4441, hsa-miR-19a-3p, hsa-miR-3184-5p, hsa-miR-3148, hsa-miR-214-3p, hsa-miR-212-3p, hsa-miR-486-3p, hsa-miR-4436b-3p, hsa-miR-4755-3p, hsa-miR-483-5p, hsa-miR-193b-3p,
hsa-miR-6867-3p, hsa-miR-4713-5p, hsa-miR-4632-5p
